hereditary spastic paraplegia 18A
Rattus norvegicus, Alliance of Genome Resources disease annotations

A hereditary spastic paraplegia 18 that has material basis in heterozygous mutation in the ERLIN2 gene on chromosome 8p11.

Identifier: DOID:0070640
Synonyms: autosomal dominant spastic paraplegia 18; autosomal dominant spastic paraplegia 18A; spastic paraplegia 18A; SPG18A
Parent terms: is a autosomal dominant disease; is a hereditary spastic paraplegia 18
Evidence codes: IEA electronic annotation

Associated genes (1):
- Erlin2 (ER lipid raft associated 2): implicated via orthology, IEA based on ERLIN2 (Hsa)
